GO term: death-inducing signaling complex
Species: Macaca mulatta
Database: Gene Ontology annotations
Description: A protein complex formed by the association of signaling proteins with a death receptor upon ligand binding. The complex includes procaspases and death domain-containing proteins in addition to the ligand-bound receptor, and may control the activation of caspases 8 and 10.
Identifier: GO:0031264
Synonyms: death receptor-induced signaling complex; death receptor-induced signalling complex; death-inducing signalling complex; DISC; DISC protein complex
Parent terms: is a plasma membrane protein complex
Child terms with annotated genes: CD95 death-inducing signaling complex (5)
Aspect: cellular component
Evidence codes: IBA biological aspect of ancestor; IEA electronic annotation

Genes annotated directly (2):
- CASP3 (caspase 3): part of, IBA
- F7FL02: part of, IBA

Genes annotated directly: part of, IEA (4):
- CASP8 (caspase 8)
- CFLAR (CASP8 and FADD like apoptosis regulator)
- FADD (Fas associated via death domain)
- RIPK1 (receptor interacting serine/threonine kinase 1)

Further genes annotated to more specific terms (3):
STAMBPL1, FAS, CASP10
